Organism: Drosophila melanogaster
Source: Gene Ontology annotations
Aspect: biological process
Evidence codes: IMP mutant phenotype

Genes annotated directly (1):
- slmb (supernumerary limbs): involved in, IMP PMID:25053431

Further genes annotated to more specific terms (1):
wake

GO term: regulation of establishment of cell polarity
Any process that modulates the frequency, rate or extent of establishment of cell polarity.
Identifier: GO:2000114
Synonyms: regulation of cell polarization
Parent terms: is a regulation of establishment or maintenance of cell polarity
Regulates: regulates establishment of cell polarity
Child terms with annotated genes: regulation of establishment of bipolar cell polarity (1)
